Organism: Homo sapiens
Source: Enrichr library PFOCR Pathways 2023
Set type: genes read from a pathway figure of a published paper
Resource: https://pfocr.wikipathways.org/

Genes (40):
ACAN ADAMTS1 ADAMTS4 BCAN BMP2 CAV1 CCL3 CHAD CRP CXCL12 FASLG FN1 HAPLN1 HBEGF ITGA2B ITGAV LGALS3 LPA LUM MAG MBP MMP10 MMP14 MMP17 MMP19
MMP2 MMP20 MMP26 MMP3 NGF PCOLCE PLAUR PRELP PZP SPARC THBS2 TIMP1 TIMP2 TNR UMOD

Gene list: PMC7037626 F1
Study: PMC7037626
